Organism: Gallus gallus
Source: Gene Ontology annotations
Aspect: biological process
Evidence codes: IEA electronic annotation; IMP mutant phenotype

Genes annotated directly (4):
- AFF3 (AF4/FMR2 family member 3): involved in, IEA
- OSR1 (odd-skipped related transciption factor 1): involved in, IEA
- TWIST1 (twist family bHLH transcription factor 1): involved in, IEA
- WNT8A (Wnt family member 8A): involved in, IMP PMID:11290326

GO term: embryonic hindlimb morphogenesis
The process, occurring in the embryo, by which the anatomical structures of the hindlimbs are generated and organized. The hindlimbs are the posterior limbs of an animal.
Identifier: GO:0035116
Parent terms: is a embryonic limb morphogenesis; is a hindlimb morphogenesis
